Abnormal Sleep Behavior (MP:0011396)
Mus musculus, Enrichr library KOMP2 Mouse Phenotypes 2022

Set type: genes associated with a phenotype
Resource: https://www.mousephenotype.org/

Genes (64):
- Abca7 (ATP-binding cassette, sub-family A member 7)
- Acsf2 (acyl-CoA synthetase family member 2)
- Ap4e1 (adaptor-related protein complex AP-4, epsilon 1)
- Cbln3 (cerebellin 3 precursor protein)
- Ccl26 (C-C motif chemokine ligand 26)
- Chn1 (chimerin 1)
- Cldn19 (claudin 19)
- Cp (ceruloplasmin)
- Dcaf10 (DDB1 and CUL4 associated factor 10)
- Dixdc1 (DIX domain containing 1)
- Dnaaf2 (dynein, axonemal assembly factor 2)
- Dnaja4 (DnaJ heat shock protein family (Hsp40) member A4)
- Dnajb12 (DnaJ heat shock protein family (Hsp40) member B12)
- Dnajc14 (DnaJ heat shock protein family (Hsp40) member C14)
- Efna4 (ephrin A4)
- Fastkd5 (FAST kinase domains 5)
- Foxo3 (forkhead box O3)
- Ghrhr (growth hormone releasing hormone receptor)
- Heyl (hairy/enhancer-of-split related with YRPW motif-like)
- Hsd17b1 (hydroxysteroid (17-beta) dehydrogenase 1)
- Hsf1 (heat shock factor 1)
- Ipp (IAP promoted placental gene)
- Jam3 (junction adhesion molecule 3)
- Kcnc3 (potassium voltage gated channel, Shaw-related subfamily, member 3)
- Kif3c (kinesin family member 3C)
- Limch1 (LIM and calponin homology domains 1)
- Loxl1 (lysyl oxidase-like 1)
- Lrrc49 (leucine rich repeat containing 49)
- Mag (myelin-associated glycoprotein)
- Myh1 (myosin, heavy polypeptide 1, skeletal muscle, adult)
- Ncald (neurocalcin delta)
- Npm3 (nucleoplasmin 3)
- Pibf1 (progesterone immunomodulatory binding factor 1)
- Pitx3 (paired-like homeodomain transcription factor 3)
- Pkp4 (plakophilin 4)
- Plekha3 (pleckstrin homology domain containing A3)
- Postn (periostin, osteoblast specific factor)
- Ppp1r9b (protein phosphatase 1, regulatory subunit 9B)
- Prom2 (prominin 2)
- Ptpru (protein tyrosine phosphatase receptor type U)
- Rab27b (RAB27B, member RAS oncogene family)
- Rab5a (RAB5A, member RAS oncogene family)
- Rabac1 (Rab acceptor 1 (prenylated))
- Rasa3 (RAS p21 protein activator 3)
- Rbm4b (RNA binding motif protein 4B)
- Rimklb (ribosomal modification protein rimK-like family member B)
- Rnf13 (ring finger protein 13)
- Scamp5 (secretory carrier membrane protein 5)
- Serpinb5 (serine (or cysteine) peptidase inhibitor, clade B, member 5)
- Slc1a3 (solute carrier family 1 (glial high affinity glutamate transporter), member 3)
- Slc5a5 (solute carrier family 5 (sodium iodide symporter), member 5)
- Slc8a3 (solute carrier family 8 (sodium/calcium exchanger), member 3)
- Slc8b1 (solute carrier family 8 (sodium/lithium/calcium exchanger), member B1)
- Stx16 (syntaxin 16)
- Tlcd5 (TLC domain containing 5)
- Tmem151b (transmembrane protein 151B)
- Tmem79 (transmembrane protein 79)
- Tmod2 (tropomodulin 2)
- Tpgs2 (tubulin polyglutamylase complex subunit 2)
- Tppp (tubulin polymerization promoting protein)
- Vsig4 (V-set and immunoglobulin domain containing 4)
- Zbtb4 (zinc finger and BTB domain containing 4)
- Zfyve26 (zinc finger, FYVE domain containing 26)
- Zzef1 (zinc finger, ZZ-type with EF hand domain 1)
